abnormal cerebellum deep nucleus morphology
Mus musculus, Mouse Genome Informatics, Mammalian Phenotype annotations of single-gene genotypes

any structural anomaly of the gray matter nuclei located in the center of the cerebellum, embedded in the white matter, which receive inhibitory (GABAergic) inputs from Purkinje cells in the cerebellar cortex and excitatory (glutamatergic) inputs from mossy fiber pathways; all output fibers of the cerebellum originate from the these nuclei

Identifier: MP:0009979
Synonyms: abnormal cerebellum deep nuclei morphology
Parent terms: is a abnormal cerebellum morphology
Child terms with annotated genes: abnormal cerebellum dentate nucleus morphology (3); abnormal cerebellum fastigial nucleus morphology (1)

Genes whose perturbation gives this phenotype (8):
- Atg4b (autophagy related 4B, cysteine peptidase): Atg4b<Gt(OST264114)Lex>/Atg4b<Gt(OST264114)Lex> PMID:20634410
- Manba (mannosidase, beta A, lysosomal): Manba<tm1Khf>/Manba<tm1Khf> PMID:16377659
- Naglu (alpha-N-acetylglucosaminidase (Sanfilippo disease IIIB)): Naglu<tm1Efn>/Naglu<tm1Efn> PMID:10588735
- Pikfyve (phosphoinositide kinase, FYVE type zinc finger containing): Pikfyve<Gt(AT0926)Wtsi>/Pikfyve<Gt(AT0926)Wtsi> PMID:23047693
- Rora (RAR-related orphan receptor alpha): Rora<sg>/Rora<sg> PMID:7260600
- Slc9a1 (solute carrier family 9 (sodium/hydrogen exchanger), member 1): Slc9a1<swe>/Slc9a1<swe> PMID:9335342
- Tor1a (torsin family 1, member A (torsin A)): Tor1a<tm2Wtd>/Tor1a<tm4.2Wtd> PMID:26370418
- Trim2 (tripartite motif-containing 2): Trim2<Gt(IRESBetageo)11Pgr>/Trim2<Gt(IRESBetageo)11Pgr> PMID:18687884

Further genes annotated to more specific terms (3):
Clp1 Ndufs4 Thap1
